rhombomere 3 structural organization
Homo sapiens, Gene Ontology annotations

The process that contributes to creating the structural organization of rhombomere 3. This process pertains to the physical shaping of a rudimentary structure. Rhombomeres are transverse segments of the developing rhombencephalon. Rhombomeres are lineage restricted, express different genes from one another, and adopt different developmental fates. Rhombomeres are numbered in an anterior to posterior order.

Identifier: GO:0021659
Synonyms: rhombomere 3 structural organisation
Parent terms: is a rhombomere structural organization; part of rhombomere 3 morphogenesis
Aspect: biological process
Evidence codes: IEA electronic annotation; ISS sequence or structural similarity

Genes annotated directly (1):
- EGR2 (early growth response 2): involved in, ISS; IEA
